Organism: Mus musculus
Source: miEAA, miRWalk GO mature

microRNAs (9):
mmu-miR-136-5p mmu-miR-149-5p mmu-miR-15a-5p mmu-miR-223-3p mmu-miR-26a-5p mmu-miR-340-5p mmu-miR-425-5p mmu-miR-758-3p mmu-miR-9-5p

microRNA set: GO0010314 phosphatidylinositol 5 phosphate binding
